resistance to tacrolimus and magnesium chloride
Schizosaccharomyces pombe, PomBase single-locus phenotype annotations

An increased chemical resistance phenotype observed in the vegetative growth phase of the life cycle in which cells grow in the presence of higher concentrations of tacrolimus and magnesium chloride than normal.

Identifier: FYPO:0007521
Synonyms: hypersensitive to tacrolimus and magnesium chloride; resistance to FK506 and magnesium chloride; resistance to magnesium chloride and FK506; resistance to magnesium chloride and tacrolimus; resistance to tacrolimus and magnesium chloride during vegetative growth; resistance to tacrolimus and MgCl2
Parent terms: is a increased resistance to chemical during vegetative growth

Genes whose perturbation gives this phenotype (3):
- cpc2 (40S ribosomal protein RACK1): cpc2delta (deletion, cell growth assay) PMID:19625445
- pck2 (protein kinase C Pck2): pck2delta (deletion, Western blot assay) PMID:19625445
- pmk1 (MAP kinase Pmk1): pmk1delta (deletion, cell growth assay) PMID:34198697; pmk1delta (deletion, Western blot assay) PMID:19625445
